Organism: Homo sapiens
Source: Harmonizome dataset CTD Gene-Disease Associations
Set type: disease
Association: gene-disease associations by manual literature curation
Measurement: association by literature curation

Genes (396):
MIR376B, MIRLET7I, MIR429, MIR335, MIR598, ALB, DIABLO, SELP, CYBB, KNG1, MIR181C, PPARA, MIR28, MIR503, MIR493, GJA1, MIR451A, MIR188, MIR186, MIR183, MIR758, AGT, CASP12, PTEN, MIR34C,
MIR346, BAX, MIR10B, MIR10A, EDN1, MIR142, MIR337, ADIPOQ, ICAM1, MIR744, MIR532, SORD, MIR301B, SIRT1, VEGFA, CAT, MIR197, MIR362, MIR361, MIR369, ATP2A2, MIR20B, HIF1A, CCL2, MIR134,
XIAP, NOS2, NOS3, CASP9, SLC8A1, MIR582, CASP8, CASP1, CASP3, CASP7, MIR411, MIR27A, MIR27B, MIR206, MIR433, MIR21, MIR452, TFRC, MIR500A, MIR23B, MIR331, MIR330, ADRB1, MIR542, PLN,
MIR196B, MAPK9, MIR137, MIR296, MIR193A, MIR375, MIR126, MIR15A, TNF, TGFB1, CRP, IL1B, IL6, HMOX1, SOD1, MAPK1, AKT1, RELA, MAPK3, BCL2, MMP2, CYBA, JUN, SOD2, FOS,
NCF1, MMP9, MPO, PTGS2, LEP, NPPB, APP, CXCL8, FN1, FAS, IL10, EDNRA, CCL5, COL1A1, VCAM1, PDGFB, NFKB1, CAV1, ACE, TLR4, NPPA, REN, NOS1, MYH7, ACTA2,
CYCS, OLR1, CCL3, TP53, SERPINE1, STAT3, CREB1, KDR, CCN2, NFKBIA, IL1A, APOE, MAPK8, IL12B, FASLG, PRKCD, NOX4, DUSP1, INS, DDIT3, DRD1, CDKN1A, PRKCA, CXCL1, SPP1,
IL12A, EGR1, MMP1, JUNB, MMP3, PRKCE, IFNG, AGTR2, PPARGC1A, GPX1, STAR, BCL2L1, EGFR, ADRB2, HSPB1, AGER, GSK3B, GCLC, EDNRB, GSR, NGF, RYR2, SOD3, XBP1, BDKRB2,
PDK4, PLAT, BAD, PDGFRB, CALR, S100B, MYC, THBS1, PLAU, IL4, RAC1, F2, JAK2, ATP1A1, APOB, FASN, RAF1, AGTR1, CXCL10, FOXO1, CXCL2, MYH6, ABCA1, TIMP1, COL3A1,
NPY, SLC2A4, BAK1, GRIN2A, HSPE1, ETFB, SLC2A1, IGF1, LITAF, FOSB, HMGCS2, CD36, GAPDH, MAPK14, TPM1, FOXO3, SP1, HSPA5, ACTB, PARP1, ATM, CYP1A1, UCP1, MMP7, PLA2G2A,
S100A9, BDNF, ANGPT2, RB1, TIMP2, CEBPB, RPS6KB1, ARRB2, COL1A2, BNIP3, ALDH2, NCF2, CD86, ABCB1, TNFRSF11B, EPO, TH, PTK2, ANXA2, CTNNB1, CDH1, ANGPT1, ADM, ANXA3, IL2,
HSPD1, HSF1, BIRC5, S100A6, PTGS1, ANXA1, CCND1, KLF4, BECN1, GAD1, CALCA, TNFRSF1B, CDKN1B, KRT15, LTBR, HMGCR, MAP2K1, ATP5F1E, EIF4EBP1, EGR3, IL18, F3, CCND2, ENO1, ABCC2,
F2R, CASP4, HGF, GNAS, RETN, CLU, CPT1A, NEDD9, MCL1, AVP, SCARB1, SREBF1, TJP1, GRIA1, G6PC1, PECAM1, FOSL1, JUND, NFE2L2, SPHK1, MME, ADRB3, CXCL12, FABP6, EGLN1,
CP, ARG1, FGF1, CAMK4, TAC1, HSPA1A, LPL, TNFSF10, CASP6, COL4A1, PRKCB, CYP3A4, ITGB1, LHB, SERPINH1, P4HB, SMAD3, RHOA, VDAC1, CCNE1, MT1A, ARNT, SLC22A3, PDK1, PRKAA1,
MT2A, BID, JAK1, ANXA5, GUCY1B1, ATP5F1B, MTOR, TLR2, NQO1, ACO2, PPARG, NOX1, PRL, CRH, NR3C1, TNFRSF1A, CCN1, IRS1, SLC22A5, CIDEA, SRC, ITGAM, TXNRD1, DRD2, CHEK2,
SLC22A4, ITGA2, ATF3, CSF2, GSN, LIF, HSPA1B, CALCRL, ATF2, F2RL1, ECE1, SELE, RHOBTB1, PON1, B2M, SGK1, ABCC3, ENO3, CYP2E1, LMNA, CXCR4, ADIPOR2, STAT1, SLC22A1, EGLN3,
VIM, CCL11, ABCC1, FGF2, ITGAV, PCNA, SEMA4G, TNFRSF11A, LEPR, MBP, IDI1, MUC5AC, ITGB2, BGLAP, TNFSF4, C3, CAPN1, CD40LG, CDH5, CD14, TF

Set: Myocardial Reperfusion Injury
Link: http://ctdbase.org/detail.go?type=disease&acc=MESH:D015428
